MP_ABNORMAL_INNER_HAIR_CELL_STEREOCILIARY_BUNDLE_MORPHOLOGY
Mus musculus, MSigDB 2026.2.Mm, Mammalian Phenotype Ontology

any structural anomaly or disruption of the typically linear or U-shaped pattern of arrangement of mechanosensitive hair bundles located at the apical end of cochlear IHCs; each hair bundle is normally composed of ~100 nonmotile, actin-filled microvilli (stereocilia) arranged in rows of increasing height and coupled to one another by morphologically distinct links: tip links, horizontal top connectors, shaft connectors, and ankle links; most hair bundles also possess a single motile kinocilium immediately adjacent to the tallest row of stereocilia; a fifth link type, the kinocilial link, connects the kinocilium to its neighboring stereocilia

Exact source: MP:0004532

Members (46):
Klhl18, Cdh23, Atoh1, Gfi1, Synj2, Adgrv1, Clrn1, Elmod3, Slc26a4, Plscr5, Ptk7, Tmprss3, Gpsm2, Ush1g, Osbpl2, Myo15a, Baiap2l2, Slc7a14, Pcdh15, Sec24b, Vangl2, Espn, Myo6, Ptprq, Igf1r,
Ush1c, Eps8l2, Fscn2, Nr2f1, Cdc14a, Myo7a, Tprn, Mkks, Pou4f3, Cldn14, Whrn, Pls1, Jag2, Grxcr1, Wfs1, Rdx, Fgfr1, Ildr1, Ripor2, Triobp, Cib2
